Organism: Pseudomonas aeruginosa PAO1
Source: Gene Ontology annotations
Aspect: molecular function
Evidence codes: IBA biological aspect of ancestor; IEA electronic annotation

Genes annotated directly (1):
- lgt: enables, IEA; IBA

GO term: phosphatidylglycerol-prolipoprotein diacylglyceryl transferase activity
Catalysis of the transfer of the diacylglyceryl group from phosphatidylglycerol to the sulfhydryl group of the prospective N-terminal cysteine residue in an unmodified prolipoprotein.
Identifier: GO:0008961
Parent terms: is a glycosyltransferase activity; is a catalytic activity, acting on a protein
